# mRNA_MYBL2_19796622

Organism: Homo sapiens
Source: Harmonizome dataset ESCAPE Omics Signatures of Genes and Proteins for Stem Cells
Set type: PubMedID
Association: gene-PubMedID associations by PubMedID of publication reporting gene signature
Measurement: association by data aggregation

Positive association (255):
PRSS46P, LRRC63, SERPINA1, ARL4C, RGS7BP, IGFBP1, SERPINB10, PAG1, PRSS23, OLFML2B, SERPINH1, TCIM, LGALS7, MAML2, ACKR4, MTNR1B, CKM, DCST1, C6orf141, OTOR, CRABP2, KRT19, SFRP4, KCNF1, CLDN7,
SNORA62, GIMAP7, APBB1IP, APOF, CXCL10, ATF7IP2, LRATD1, MEIOB, LTB, RFX3, TRIM67, UBE2U, KCTD8, LFNG, THOC5, KCNMB1, GPC2, GRIN1, NLRP4, SRGN, JPH4, TAGLN, DKK1, ARL6IP5, SGMS2,
LHX3, FHL2, CNTNAP2, PAX8, GATA4, BMP8B, SH3PXD2A, NR1H4, HOXC4, NEFM, NXF3, PZP, PDGFC, ZSCAN5B, LRFN2, PLET1, CYP4X1, ANKRD34A, TLX1, COPS3, CUBN, NRXN1, EPHA1, PLA2G12B, EFEMP1,
GGTA1P, WNT16, FAT3, SEMA6A, LRP5, DMKN, TIMP4, BTLA, FAP, ACTA2, GPX6, AOC3, PRPS2, RAPGEF4, SLC19A3, CIITA, RNASE12, PDE7B, ASB9, BTN1A1, SH2D1A, SERTAD4, TFEC, LRRC8C, SLC35F3,
GPR171, CTXN3, PTPRE, TACSTD2, MCC, UBE2L6, VGLL3, SKOR1, CNN1, PRKAR1B, GATA6, GABRP, KRT18, TMEM35A, TAGLN2, ZBTB32, SORBS2, ITGB8, ZFPM2, IQCF5, MALL, FGF3, OSM, GCM2, TGM1,
PNOC, KRT7, GBP1, TMCC3, KRT8, RIBC2, ZCCHC18, TAC1, TMED9, SCG5, FRMD4A, FANK1, FTHL17, SLC25A18, TECTA, AMELX, ARIH2, RESP18, CA4, HCK, MUC4, MOGAT2, LRRK2, OGN, PROM1,
CIMAP3, CAV1, ANXA3, LOC100132146, SLC47A1, SLITRK4, HERC5, TSPAN8, TCEAL5, GTSF1, EYA2, CAMK2A, NAT2, SYNPO2L, FOXA2, KL, ITSN1, KNG1, CDX2, DAB2, CYP4F12, SLC28A2, NLRP10, MAGEH1, HELT,
H3C2, ATXN1, NEUROG3, CALHM5, HBE1, ITGB6, AVPR1A, VRTN, MRTFA, RALY, TCP11X2, OVOL1, LRATD2, PCDH18, TRIM15, SH3RF2, MGAT5B, HES3, GAST, FAM111A, ZMYND10, FAM209B, IL24, DGKI, DEFB126,
PLCD4, PRPF19, ASCL2, MAP3K8, THBS1, CDK6, ACTA1, GLT1D1, C3orf80, AMER2, MT4, LEF1, TRIL, AP1S3, APOL6, MAGOHB, PRTG, MAB21L4, PLAC8, ACTG2, CSRP3, KLB, SHISA3, SOX11, EDN1,
H1-3, LOXL4, SPEM1, PTPRM, STMN4, FOXF2, ZP3, CRYBA2, CACNA2D2, ADIPOQ, FLG2, BACE2, MFAP3L, PKLR, LGI1, WNT7A, NOG, CYSLTR1, LDLRAD4, C1QTNF9, CPLX2, BNIPL, GABRA3, METTL24, PLEKHS1,
WNT4, PPBP, CNGA3, VWA1, KLK12

Negative association (326):
MIMS2 GPR62 RTN4RL2 LAMP2 CHRM3 TBX4 PHACTR2 SLCO1B3 TMEM89 HSPA8 MYCBPAP FMO5 HOXC9 LRMDA BLTP1 AADACL2 CPNE6 PRSS51 TATDN2 RASGEF1A HOXA9 PCLO PSAPL1 ZNF641 NPM3
ITIH6 C8orf34 HMX2 AQP7 DLEU2 BRIP1 BCL2L10 RPSA PAX7 TRAK2 KCNS1 HTR1F SMIM1 PHACTR3 KCND2 TMEM217 TRPT1 KRT75 KIAA0040 FCGBP BAHD1 DDN TBX18 CRISPLD1 CIMIP2B
ISOC2 PRKCH DEFB119 HOXC6 PKD2L1 ZDHHC19 FLVCR2 TRPM3 SOX8 CCL19 WDR64 KYNU OR56B1 BMI1 TRIM43B GALNTL5 ANKRD42 GJA3 OTX1 SLC36A3 SLC1A1 CEP350 CDC42BPA BAIAP3 MYO15A
RFT1 CIDEA ELAPOR2 GPRIN2 QRICH2 ASZ1 CADPS HEXA SRGAP1 EMX2 MYO6 WIPI1 LHX5 NR1I3 PTS HHAT HOXA1 DNAH6 RAX LY6G6E KCNMB2 ABHD3 GRB14 CH25H ZC3H12A
BRDT AGXT VAX1 PLA2G4C DRC3 WFIKKN1 TCHH DIO1 LRRC15 ADCY4 SEMA4F RFX8 SLIT2 TBX3 PPP1R42 TLE6 DUSP10 EBF2 H2BP2 RTL5 DSC1 RFPL4B ACOT12 HACL1 SIDT2
TMTC3 TBC1D21 REL HOXC11 EPO FOXD4 GRM5 PNPLA5 RNF186 CHRNG SYCP3 TRIM52 PCDHB11 MYEF2 TMSB15A SPMIP7 FOXA1 CPXM2 SLC38A7 DUOX2 ESR1 PAQR6 EP300 KIAA1143 C12orf60
CCNA1 DEPDC5 LY86 DEFA4 SOX21 CCDC149 DNHD1 NUPR1 CST11 DRC2 OTX2-AS1 APBA3 LMAN2L ARL6IP6 RIMBP2 UAP1L1 SLC5A3 STXBP5L CDC26 SYT6 RPL11 KIF26A NKD1 POLD4 SULT1B1
CHRDL2 SLC6A1 FN3K CREB3L3 PARD3 AQP5 DRC5 KIAA0513 STYXL1 INPP4A MGP COL20A1 SPDYA SLC60A1 ZC3H6 SPOCK3 TMEM220 FIGLA ABCB5 PFN4 ATP2A3 ADAMTSL3 GLRB DDIT3 HSD17B6
MALAT1 ACOX2 SLC15A2 LSM14B UBAP1L ZNF207 HOXD11 ISL1 ANKRD22 LALBA AFMID TLN2 GCGR TBX20 FAM221B C7orf57 ZSWIM9 MYBL2 FABP3 RTF1 GPR156 CENPF NOVA1 ZIC2 MEI1
GDF5 LSMEM1 ATP2B3 TFPI2 MROH2B CPA5 OR4D5 DNAJA4 GOLGB1 MST1R PLAAT5 OLFML2A PRG4 DACH1 ZNF318 MFRP PRDM9 OR52N4 CDHR4 UBE2DNL DEFA5 GCKR TLR5 ADAM22 STPG3
FGF20 HS3ST4 THBD CYP2W1 IRX2 ANKRD2 HOATZ SLC16A4 WDR17 C1orf146 CXCL5 MMP12 TRIM55 SHISAL1 DNAJB8 SLC5A7 HOXC13 PTPRT ATP6V0A4 SYT10 ISL2 ROPN1 POLN SYT14 SLC25A34
FAM90A1 TREML4 ESM1 LMTK2 RSPH10B2 SLC22A16 ABLIM2 CCER1 FRZB PRDM11 LHX2 B3GNT3 UOX HOXC12 HS6ST3 TNXB TTC12 POU3F2 APOC2 CREBRF STAT2 MFSD12 PDHX CD207 ADCY5
PPP1R1B PP2D1 KIF17 STRN ANKRD12 SNORD15A ALOX12B HRK DMRT3 IL4I1 ERV3-1 PLEKHG1 TMEM175 FOXC2 RNF212 SPESP1 RAB39A NMNAT3 DNAH2 TMTC2 DMRT2 NCKAP1L LAPTM5 UNC13D SMG6
TMEM273

Study: PMID:19796622
